Retinal Dystrophies
Homo sapiens, Comparative Toxicogenomics Database

Identifier: MESH:D058499

Marker or mechanism genes (5):
- PRPH2 (peripherin 2): PMID 28723922
- RDH12 (retinol dehydrogenase 12): PMID 18048336
- RPE65 (retinoid isomerohydrolase RPE65): PMID 9326941
- RPGR (retinitis pigmentosa GTPase regulator): PMID 11857109
- RPGRIP1 (RPGR interacting protein 1): PMID 12920076
